microRNA set: MAP4K5
Species: Homo sapiens
Database: miEAA, miRTarBase mature

microRNAs (7):
hsa-miR-3121-5p, hsa-miR-4639-5p, hsa-miR-4667-3p, hsa-miR-548at-5p, hsa-miR-548az-5p, hsa-miR-548n, hsa-miR-548t-5p
